Organism: Canis lupus familiaris
Source: Gene Ontology annotations
Aspect: biological process
Evidence codes: IBA biological aspect of ancestor; IEA electronic annotation; ISS sequence or structural similarity

Genes annotated directly (3):
- COX11 (cytochrome c oxidase copper chaperone COX11): involved in, IEA
- NUDT2 (nudix hydrolase 2): involved in, IBA; IEA
- TGFB1 (transforming growth factor beta 1): involved in, IEA; ISS

Further genes annotated to more specific terms (68):
- A0A8I3MA15
- A0A8I3MB71
- A0A8I3MKT0
- A0A8I3N0R2
- A0A8I3N318
- A0A8I3N496
- A0A8I3N5P6
- A0A8I3NMI0
- A0A8I3NQ83
- A0A8I3NTN5
- A0A8I3NUP2
- A0A8I3NYX1
- A0A8I3NZZ6
- A0A8I3P208
- A0A8I3P3A2
- A0A8I3P5G0
- A0A8I3P7K9
- A0A8I3P9E7
- A0A8I3PC93
- A0A8I3PFP3
- A0A8I3PM93
- A0A8I3PUD1
- A0A8I3PXG0
- A0A8I3PYV1
- A0A8I3Q3L5
- A0A8I3Q3T4
- A0A8I3Q3V2
- A0A8I3QA49
- A0A8I3RTP7
- A0A8I3RUV0
- A0A8I3RXW2
- A0A8I3RYY3
- A0A8I3RZC5
- A0A8I3RZX0
- A0A8I3S1H3
- A0A8I3S4V2
- A0A8I3SBB6
- ATP5F1A (ATP synthase F1 subunit alpha)
- ATP5F1B (ATP synthase F1 subunit beta)
- ATP5F1C (ATP synthase F1 subunit gamma)
- ATP5F1D (ATP synthase F1 subunit delta)
- ATP5F1E (ATP synthase F1 subunit epsilon)
- ATP5MC1 (ATP synthase membrane subunit c locus 1)
- ATP5MC2 (ATP synthase membrane subunit c locus 2)
- ATP5MC3 (ATP synthase membrane subunit c locus 3)
- ATP5ME (ATP synthase membrane subunit e)
- ATP5MG (ATP synthase membrane subunit g)
- ATP5PF (ATP synthase peripheral stalk subunit F6)
- ATP5PO (ATP synthase peripheral stalk subunit OSCP)
- ATP6 (ATP synthase F0 subunit 6)
- ATP8 (ATP synthase F0 subunit 8)
- E2RHH8
- LOC100683222 (ATP synthase subunit e, mitochondrial-like)
- LOC100685007 (ATP synthase F(0) complex subunit C3, mitochondrial-like)
- LOC100855425 (ATP synthase subunit g, mitochondrial-like)
- LOC102151342 (ATP synthase subunit d, mitochondrial-like)
- LOC102151856 (ATP synthase subunit f, mitochondrial)
- LOC102154372 (ATP synthase F(0) complex subunit C2, mitochondrial-like)
- LOC102154486 (ATP synthase subunit g, mitochondrial-like)
- LOC102156885 (ATP synthase subunit g, mitochondrial-like)
- LOC119866701 (ATP synthase subunit g, mitochondrial-like)
- LOC119867101 (ATP synthase subunit alpha, mitochondrial-like)
- LOC119872230 (ATP synthase F(0) complex subunit B1, mitochondrial)
- LOC482600 (ATP synthase subunit d, mitochondrial-like)
- LOC608048 (ATP synthase subunit f, mitochondrial-like)
- LOC610725 (ATP synthase F(0) complex subunit C1, mitochondrial-like)
- MIMS2 (mitochondrial inner membrane scaffold 2)
- STOML2 (stomatin like 2)

GO term: ATP biosynthetic process
The chemical reactions and pathways resulting in the formation of ATP, adenosine 5'-triphosphate, a universally important coenzyme and enzyme regulator.
Identifier: GO:0006754
Synonyms: ATP anabolism; ATP biosynthesis; ATP formation; ATP synthesis
Parent terms: is a nucleoside triphosphate biosynthetic process; is a purine ribonucleotide biosynthetic process; is a purine ribonucleoside triphosphate biosynthetic process; is a ATP metabolic process
Child terms with annotated genes: proton motive force-driven ATP synthesis (68)
